# growth hormone signaling pathway

Organism: Homo sapiens
Source: Rat Genome Database Pathway Ontology annotations
Evidence codes: ISO sequence orthology

The growth hormone signaling pathway is an important regulator of postnatal development. However, despite many years of research, the molecular mechanisms underlying its many actions are incompletely understood. It is believed that its actions involve direct and indirect routes. An example of the latter is the role the pathway plays in stimulating the production of insulin-like growth factor.

Genes annotated directly (2):
- GHR (growth hormone receptor): ISO PMID:11064147
- JAK2 (Janus kinase 2): ISO PMID:11064147

Identifier: PW:0000562
Parent terms: is a peptide and protein hormone signaling pathway
